# MLL3/4 complex

Organism: Mus musculus
Source: Gene Ontology annotations
Aspect: cellular component
Evidence codes: IBA biological aspect of ancestor; IEA electronic annotation; ISO sequence orthology

A protein complex that can methylate lysine-4 of histone H3, and which contains either of the protein subunits MLL3 or MLL4 in mammals, or equivalent in other species.

Genes annotated directly (12):
- Ash2l (ASH2 like histone lysine methyltransferase complex subunit): part of, ISO
- Dpy30 (dpy-30, histone methyltransferase complex regulatory subunit): part of, IEA; ISO
- Kdm6a (lysine (K)-specific demethylase 6A): part of, IBA; ISO
- Kdm6b (KDM1 lysine (K)-specific demethylase 6B): part of, IBA
- Kmt2c (lysine (K)-specific methyltransferase 2C): part of, IEA; IBA; ISO
- Kmt2d (lysine (K)-specific methyltransferase 2D): part of, IBA; IEA; ISO
- Ncoa6 (nuclear receptor coactivator 6): part of, IBA; ISO
- Pagr1a (PAXIP1 associated glutamate rich protein 1A): part of, IBA; ISO
- Paxip1 (PAX interacting (with transcription-activation domain) protein 1): part of, IBA; IEA; ISO
- Rbbp5 (retinoblastoma binding protein 5, histone lysine methyltransferase complex subunit): part of, IEA; ISO
- Uty (ubiquitously transcribed tetratricopeptide repeat containing, Y-linked): part of, IBA
- Wdr5 (WD repeat domain 5): part of, IEA; ISO

Identifier: GO:0044666
Synonyms: Trr/COMPASS-like complex
Parent terms: is a histone methyltransferase complex
